Organism: Candidozyma auris
Source: Gene Ontology annotations
Aspect: biological process
Evidence codes: IEA electronic annotation

Genes annotated directly: acts upstream of or within, IEA (4):
B9J08_005464, B9J08_001615, CJI97_005547, CJI97_001695

Further genes annotated to more specific terms (6):
B9J08_001041 B9J08_004439 CJI97_000397 CJI97_000866 CJI97_001061 CJI97_005010

GO term: peroxisome organization
A process that is carried out at the cellular level which results in the assembly, arrangement of constituent parts, or disassembly of a peroxisome. A peroxisome is a small, membrane-bounded organelle that uses dioxygen (O2) to oxidize organic molecules.
Identifier: GO:0007031
Synonyms: peroxisome organisation
Parent terms: is a organelle organization
Child terms with annotated genes: peroxisome fission (3); peroxisome inheritance (1); protein localization to peroxisome (2)
